Organism: Homo sapiens
Source: Harmonizome dataset Pathway Commons Protein-Protein Interactions
Set type: interacting protein
Association: protein-protein associations from low-throughput or high-throughput protein-protein interaction data
Measurement: association by data aggregation

Genes (3):
REN, ZBED1, NRF1

Set: RENBP
renin binding protein. The gene product inhibits renin activity by forming a dimer with renin, a complex known as high molecular weight renin. The encoded protein contains a leucine zipper domain, which is essential for its dimerization with renin. The gene product can catalyze the interconversion of N-acetylglucosamine to N-acetylmannosamine, indicating that it is a GlcNAc 2-epimerase. Transcript variants utilizing alternative promoters have been described in the literature. [provided by RefSeq, Jul 2008] (NCBI Entrez Gene Database, 5973)
Link: http://www.ncbi.nlm.nih.gov/gene/5973
